ZNF850
Homo sapiens, miEAA, miRTarBase mature

microRNAs (85):
hsa-miR-1299 hsa-miR-1827 hsa-miR-190a-5p hsa-miR-190b-5p hsa-miR-1910-3p hsa-miR-196a-5p hsa-miR-196b-5p hsa-miR-223-5p hsa-miR-224-3p hsa-miR-2467-3p hsa-miR-25-3p hsa-miR-29a-3p hsa-miR-29b-3p hsa-miR-29c-3p hsa-miR-3148 hsa-miR-32-5p hsa-miR-323b-5p hsa-miR-3609 hsa-miR-3612 hsa-miR-3614-5p hsa-miR-363-3p hsa-miR-367-3p hsa-miR-3672 hsa-miR-374c-5p hsa-miR-377-5p
hsa-miR-3927-3p hsa-miR-410-3p hsa-miR-410-5p hsa-miR-4257 hsa-miR-4325 hsa-miR-4486 hsa-miR-4517 hsa-miR-4524a-3p hsa-miR-455-3p hsa-miR-4643 hsa-miR-4649-5p hsa-miR-466 hsa-miR-4662a-3p hsa-miR-4694-3p hsa-miR-4695-5p hsa-miR-4782-5p hsa-miR-4789-3p hsa-miR-494-5p hsa-miR-508-5p hsa-miR-511-3p hsa-miR-511-5p hsa-miR-516b-5p hsa-miR-522-3p hsa-miR-548ah-5p hsa-miR-548ao-5p
hsa-miR-548ax hsa-miR-548az-5p hsa-miR-548t-5p hsa-miR-5571-5p hsa-miR-5585-5p hsa-miR-5682 hsa-miR-5706 hsa-miR-574-5p hsa-miR-6086 hsa-miR-6124 hsa-miR-6128 hsa-miR-616-3p hsa-miR-6499-3p hsa-miR-650 hsa-miR-6500-3p hsa-miR-6511a-5p hsa-miR-6516-5p hsa-miR-655-3p hsa-miR-661 hsa-miR-6729-5p hsa-miR-6807-5p hsa-miR-6830-3p hsa-miR-6831-5p hsa-miR-6840-3p hsa-miR-6864-3p
hsa-miR-6867-5p hsa-miR-6871-3p hsa-miR-7109-3p hsa-miR-758-5p hsa-miR-7703 hsa-miR-873-3p hsa-miR-875-3p hsa-miR-92a-3p hsa-miR-92b-3p hsa-miR-939-3p
